Organism: Homo sapiens
Source: Harmonizome dataset PFOCR Pathway Figure Associations 2024
Set type: pathway
Association: protein-pathway associations extracted from figures in published literature
Measurement: association by literature curation

Genes (7):
SMAD3, SMAD5, NANOG, STAT3, SMAD2, SMAD1, LIF

Set: PMC2888472__F2
Simplified scheme of signaling pathways required for maintenance of pluripotency of mESC (top panel) and hESC (bottom panel) (Pathway Figure Optical Character Recognition, )
Study: PMC2888472
Link: https://pfocr.wikipathways.org/figures/PMC2888472__F2.html
